Organism: Caenorhabditis elegans
Source: WormEnrichr library GO Molecular Function AutoRIF
Set type: genes linked to the term through PubMed papers that mention both

Genes (9):
- ced-9 (Apoptosis regulator ced-9)
- phy-2 (Prolyl 4-hydroxylase subunit alpha-2)
- phy-3 (Fe2OG dioxygenase domain-containing protein)
- dhrs-4 (Dehydrogenase/reductase SDR family member 4)
- pdi-2 (Protein disulfide-isomerase 2)
- pdi-3 (Protein disulfide-isomerase)
- C14E2.4 (Fe2OG dioxygenase domain-containing protein)
- dpy-18 (Prolyl 4-hydroxylase subunit alpha-1)
- phy-4 (Fe2OG dioxygenase domain-containing protein)

Gene list: protein disulfide oxidoreductase activity (GO:0015035)
